# AT1G28160 binding targets (part 1 of 2)

Organism: Arabidopsis thaliana
Source: Plant Cistrome DAP-seq (O'Malley et al. 2016)
Assay: DAP-seq on PCR-amplified, unmethylated leaf genomic DNA
Peaks: 9190
Target rule: peak summit from 1,000 bp upstream to 200 bp downstream of the gene start

Genes with a peak near their start (3432):
2-Cys Prx B, A/N-InvA, AAC2, AAE14, AAE5, AAP8, AAT, ABCB1, ABCB12, ABCB2, ABCB20, ABCB21, ABCB29, ABCB3, ABCB9, ABCC7, ABCG12, ABCG15, ABCG31, ABCG32, ABCG34, ABCG4, ABCG8, ABCI11, ABCI17,
ABI5, ABO5, ABR1, ACA4, ACBP4, ACDO1, ACI1, ACR11, ACR12, ACR7, ACT11, ACX2, ACYB-2, ADK1, ADNT1, ADR1-L2, ADS2, ADT2, ADT6, AE7, AFH14, AFP2, AGC1.7, AGD6, AGL26,
AGL30, AGL75, AGL93, AGO1, AGO2, AGO3, AGP1, AGP15, AGP16, AGP20, AGP23, AGP6, AGT2, AGY1, AHG1, AHG2, AIRP2, AK-HSDH II, AK-LYS1, AKINBETA1, AKN2, AKR2, AKR4C11, AlaAT1, ALDH10A9,
ALF4, ALG3, ALKBH2, ALN, alpha-ADR, ALPHA-VPE, ALS3, AMK2, AMP1, AMR1, AMT1;1, AMT1;3, AMT1;4, AN, ANT1, ANTR2, AOX1A, AP1, APC8, APG10, APPR6, APTX, APY1, AR401, ARD3,
ARF10, ARF17, ARFD1A, ARI15, ARI8, ARIA, ARK2, ARL1, ARP4, ARP6, ARPC3, ARR6, ARR9, ASA1, ASA2, ASG3, ASHR2, ASL1, ASP1, ASPGA1, AT-HF, AT-HSFA5, AT-IE, AT-P4H-1, At17.1,
AT1G01225, AT1G01250, AT1G01350, AT1G01453, AT1G01760, AT1G01810, AT1G01870, AT1G01910, AT1G01920, AT1G01930, AT1G01940, AT1G02060, AT1G02110, AT1G02150, AT1G02160, AT1G02210, AT1G02330, AT1G02350, AT1G02370, AT1G02405, AT1G02410, AT1G02540, AT1G02550, AT1G02620, AT1G02710,
AT1G02740, AT1G02750, AT1G02813, AT1G02890, AT1G02960, AT1G02965, AT1G03140, AT1G03150, AT1G03280, AT1G03365, AT1G03760, AT1G03810, AT1G03940, AT1G04140, AT1G04230, AT1G04330, AT1G04390, AT1G04420, AT1G04425, AT1G04445, AT1G04590, AT1G04770, AT1G04778, AT1G04810, AT1G04930,
AT1G04945, AT1G05080, AT1G05205, AT1G05210, AT1G05380, AT1G05805, AT1G06000, AT1G06002, AT1G06010, AT1G06030, AT1G06200, AT1G06210, AT1G06720, AT1G06730, AT1G06760, AT1G06840, AT1G06880, AT1G06960, AT1G07070, AT1G07128, AT1G07170, AT1G07270, AT1G07310, AT1G07476, AT1G07500,
AT1G07820, AT1G08210, AT1G08270, AT1G08280, AT1G08390, AT1G08400, AT1G08410, AT1G08710, AT1G08750, AT1G08845, AT1G08870, AT1G08890, AT1G09010, AT1G09483, AT1G09490, AT1G09580, AT1G09660, AT1G09730, AT1G09995, AT1G10310, AT1G10320, AT1G10330, AT1G10580, AT1G10720, AT1G10770,
AT1G10980, AT1G11060, AT1G11125, AT1G11220, AT1G11380, AT1G11540, AT1G11630, AT1G11640, AT1G11660, AT1G11710, AT1G11740, AT1G11930, AT1G11940, AT1G12000, AT1G12020, AT1G12030, AT1G12064, AT1G12130, AT1G12451, AT1G12500, AT1G12800, AT1G12855, AT1G12960, AT1G13200, AT1G13350,
AT1G13380, AT1G13390, AT1G13610, AT1G13810, AT1G13820, AT1G13910, AT1G13990, AT1G14205, AT1G14225, AT1G14340, AT1G14345, AT1G14450, AT1G14470, AT1G14670, AT1G14686, AT1G14780, AT1G14810, AT1G15015, AT1G15140, AT1G15150, AT1G15165, AT1G15170, AT1G15230, AT1G15240, AT1G15320,
AT1G15330, AT1G15400, AT1G15530, AT1G15540, AT1G15810, AT1G15825, AT1G15830, AT1G15900, AT1G16040, AT1G16220, AT1G16290, AT1G16310, AT1G16445, AT1G16500, AT1G16650, AT1G16740, AT1G16870, AT1G17080, AT1G17130, AT1G17150, AT1G17350, AT1G17450, AT1G17640, AT1G18270, AT1G18280,
AT1G18335, AT1G18485, AT1G18560, AT1G18680, AT1G18770, AT1G18773, AT1G18940, AT1G19000, AT1G19020, AT1G19025, AT1G19210, AT1G19230, AT1G19240, AT1G19460, AT1G19490, AT1G19680, AT1G19960, AT1G20100, AT1G20110, AT1G20290, AT1G20300, AT1G20310, AT1G20405, AT1G20410, AT1G20420,
AT1G20480, AT1G20515, AT1G20910, AT1G21070, AT1G21327, AT1G21350, AT1G21500, AT1G21610, AT1G21670, AT1G21680, AT1G21770, AT1G22410, AT1G22890, AT1G23280, AT1G23300, AT1G23390, AT1G23750, AT1G23950, AT1G24140, AT1G24310, AT1G24350, AT1G24360, AT1G24610, AT1G25375, AT1G25530,
AT1G26100, AT1G26160, AT1G26300, AT1G26430, AT1G26660, AT1G27000, AT1G27050, AT1G27060, AT1G27090, AT1G27135, AT1G27150, AT1G27470, AT1G27480, AT1G27520, AT1G27570, AT1G27590, AT1G27700, AT1G27880, AT1G27990, AT1G28140, AT1G28695, AT1G29030, AT1G29120, AT1G29250, AT1G29290,
AT1G29470, AT1G29680, AT1G29760, AT1G30130, AT1G30260, AT1G30730, AT1G30755, AT1G30757, AT1G30795, AT1G30800, AT1G30880, AT1G30890, AT1G30960, AT1G31240, AT1G31410, AT1G31760, AT1G31870, AT1G32172, AT1G32290, AT1G32420, AT1G32520, AT1G32530, AT1G32570, AT1G32690, AT1G32920,
AT1G33100, AT1G33110, AT1G33250, AT1G33290, AT1G33330, AT1G33350, AT1G33415, AT1G33709, AT1G33710, AT1G33840, AT1G34020, AT1G34150, AT1G34160, AT1G34315, AT1G34580, AT1G34630, AT1G35220, AT1G35350, AT1G35430, AT1G35461, AT1G36070, AT1G36980, AT1G37162, AT1G42430, AT1G42480,
AT1G43245, AT1G44125, AT1G44224, AT1G44770, AT1G44780, AT1G44920, AT1G44960, AT1G45100, AT1G45110, AT1G46696, AT1G47265, AT1G47271, AT1G47310, AT1G47380, AT1G47497, AT1G47530, AT1G47660, AT1G47900, AT1G48160, AT1G48170, AT1G48200, AT1G48210, AT1G48220, AT1G48280, AT1G48550,
AT1G48560, AT1G48570, AT1G48580, AT1G48750, AT1G48870, AT1G49500, AT1G49520, AT1G49870, AT1G50380, AT1G50510, AT1G50659, AT1G50910, AT1G50920, AT1G50980, AT1G51055, AT1G51172, AT1G51310, AT1G51370, AT1G51380, AT1G51550, AT1G51570, AT1G51580, AT1G51645, AT1G51650, AT1G51990,
AT1G52220, AT1G52320, AT1G52325, AT1G52390, AT1G52750, AT1G53080, AT1G53250, AT1G53290, AT1G53325, AT1G53330, AT1G53540, AT1G53640, AT1G53760, AT1G53780, AT1G53785, AT1G54050, AT1G54120, AT1G54670, AT1G54680, AT1G54700, AT1G54930, AT1G55000, AT1G55030, AT1G55152, AT1G55205,
AT1G55265, AT1G55390, AT1G55770, AT1G55880, AT1G55890, AT1G55930, AT1G56060, AT1G56080, AT1G56085, AT1G56090, AT1G56180, AT1G56540, AT1G56612, AT1G57650, AT1G58060, AT1G58150, AT1G58220, AT1G58420, AT1G59710, AT1G59910, AT1G60230, AT1G61540, AT1G61770, AT1G61850, AT1G62420,
AT1G62422, AT1G62490, AT1G62730, AT1G62790, AT1G62970, AT1G63240, AT1G63300, AT1G63420, AT1G63810, AT1G63850, AT1G63980, AT1G64107, AT1G64120, AT1G64130, AT1G64140, AT1G64142, AT1G64190, AT1G64450, AT1G64500, AT1G64618, AT1G64620, AT1G64830, AT1G65020, AT1G65030, AT1G65070,
AT1G65080, AT1G65230, AT1G65240, AT1G65570, AT1G65720, AT1G65950, AT1G66820, AT1G66870, AT1G66900, AT1G67360, AT1G67470, AT1G67680, AT1G67690, AT1G67785, AT1G67792, AT1G68140, AT1G68200, AT1G68238, AT1G68500, AT1G68580, AT1G68770, AT1G68950, AT1G69000, AT1G69460, AT1G69470,
AT1G69480, AT1G69485, AT1G69587, AT1G69900, AT1G70150, AT1G70220, AT1G70420, AT1G70581, AT1G70620, AT1G70640, AT1G70650, AT1G70949, AT1G70950, AT1G70990, AT1G71020, AT1G71140, AT1G71180, AT1G71280, AT1G71290, AT1G71370, AT1G71420, AT1G71530, AT1G71730, AT1G71740, AT1G71780,
AT1G71840, AT1G71850, AT1G71865, AT1G71870, AT1G71900, AT1G72110, AT1G72120, AT1G72160, AT1G72170, AT1G72270, AT1G72340, AT1G72500, AT1G72530, AT1G72740, AT1G72790, AT1G72810, AT1G73050, AT1G73110, AT1G73320, AT1G73550, AT1G73560, AT1G73570, AT1G73655, AT1G73750, AT1G73875,
AT1G73885, AT1G73940, AT1G74060, AT1G74240, AT1G74330, AT1G74370, AT1G74390, AT1G74400, AT1G74545, AT1G74730, AT1G74780, AT1G74929, AT1G75000, AT1G75200, AT1G75210, AT1G75335, AT1G75360, AT1G75400, AT1G75717, AT1G75890, AT1G75980, AT1G76510, AT1G76600, AT1G76740, AT1G76840,
AT1G76878, AT1G76880, AT1G76960, AT1G76965, AT1G77122, AT1G77260, AT1G77270, AT1G77280, AT1G77370, AT1G77420, AT1G77480, AT1G77550, AT1G77570, AT1G77680, AT1G77940, AT1G78010, AT1G78230, AT1G78265, AT1G78400, AT1G78450, AT1G78760, AT1G78780, AT1G78840, AT1G78910, AT1G78990,
AT1G78995, AT1G79070, AT1G79075, AT1G79160, AT1G79260, AT1G79290, AT1G79300, AT1G79540, AT1G79660, AT1G79870, AT1G79915, AT1G80060, AT1G80150, AT1G80230, AT1G80320, AT1G80325, AT1G80470, AT1G80530, AT1G80540, AT1G80720, AT1G80750, AT1G80780, AT1G80831, AT1G80960, AT2G01010,
AT2G01020, AT2G01021, AT2G01023, AT2G01080, AT2G01220, AT2G01422, AT2G01480, AT2G01554, AT2G01580, AT2G01720, AT2G02061, AT2G02370, AT2G02400, AT2G02410, AT2G02570, AT2G02970, AT2G03180, AT2G03250, AT2G03380, AT2G03660, AT2G03667, AT2G03740, AT2G04090, AT2G04100, AT2G04230,
AT2G04235, AT2G04340, AT2G04390, AT2G04790, AT2G05060, AT2G05632, AT2G05812, AT2G06000, AT2G06002, AT2G06667, AT2G06960, AT2G07280, AT2G07310, AT2G07363, AT2G08986, AT2G10608, AT2G11005, AT2G13422, AT2G13440, AT2G13840, AT2G13960, AT2G14255, AT2G14660, AT2G14860, AT2G14878,
AT2G15420, AT2G15440, AT2G15610, AT2G15630, AT2G15695, AT2G15830, AT2G15980, AT2G16019, AT2G16020, AT2G16230, AT2G16240, AT2G16365, AT2G16490, AT2G16510, AT2G16710, AT2G16760, AT2G16790, AT2G16990, AT2G17020, AT2G17030, AT2G17350, AT2G17360, AT2G17442, AT2G17670, AT2G17705,
AT2G17710, AT2G17850, AT2G17860, AT2G18200, AT2G18240, AT2G18400, AT2G18410, AT2G18520, AT2G18900, AT2G19130, AT2G19180, AT2G19410, AT2G19630, AT2G20060, AT2G20250, AT2G20330, AT2G20360, AT2G20590, AT2G20784, AT2G20790, AT2G20920, AT2G20930, AT2G21090, AT2G21130, AT2G21190,
AT2G21195, AT2G21290, AT2G21385, AT2G21480, AT2G21690, AT2G21700, AT2G21780, AT2G21960, AT2G22270, AT2G22340, AT2G22530, AT2G22600, AT2G23070, AT2G23100, AT2G23110, AT2G23321, AT2G23348, AT2G23370, AT2G23390, AT2G23540, AT2G23672, AT2G23890, AT2G24060, AT2G24360, AT2G24395,
AT2G24410, AT2G24513, AT2G24780, AT2G25570, AT2G25730, AT2G25760, AT2G25800, AT2G26620, AT2G26840, AT2G27130, AT2G27270, AT2G27290, AT2G27480, AT2G27570, AT2G28050, AT2G28460, AT2G28600, AT2G28620, AT2G28790, AT2G28920, AT2G28990, AT2G29590, AT2G29679, AT2G29770, AT2G29810,
AT2G29820, AT2G30000, AT2G30220, AT2G30300, AT2G30320, AT2G30560, AT2G30985, AT2G31410, AT2G31920, AT2G32000, AT2G32160, AT2G32170, AT2G32315, AT2G32320, AT2G32380, AT2G32415, AT2G32600, AT2G32788, AT2G32905, AT2G32910, AT2G33006, AT2G33010, AT2G33180, AT2G33550, AT2G33690,
AT2G33845, AT2G33847, AT2G34100, AT2G34140, AT2G34360, AT2G34530, AT2G34580, AT2G34585, AT2G34740, AT2G34970, AT2G35040, AT2G35050, AT2G35075, AT2G35390, AT2G35410, AT2G35450, AT2G35460, AT2G35540, AT2G35580, AT2G35765, AT2G35880, AT2G35900, AT2G35920, AT2G35945, AT2G36090,
AT2G36130, AT2G36140, AT2G36145, AT2G36150, AT2G36200, AT2G36220, AT2G36240, AT2G36295, AT2G36670, AT2G36950, AT2G37000, AT2G37020, AT2G37035, AT2G37240, AT2G37310, AT2G37320, AT2G37362, AT2G37555, AT2G37585, AT2G37680, AT2G37690, AT2G37870, AT2G37980, AT2G38100, AT2G38240,
AT2G38330, AT2G38480, AT2G38690, AT2G38695, AT2G39020, AT2G39280, AT2G39300, AT2G39415, AT2G39520, AT2G39630, AT2G39670, AT2G39690, AT2G40010, AT2G40020, AT2G40050, AT2G40130, AT2G40450, AT2G40760, AT2G40765, AT2G40820, AT2G40935, AT2G41120, AT2G41130, AT2G41160, AT2G41178,
AT2G41225, AT2G41231, AT2G41342, AT2G41760, AT2G41905, AT2G41920, AT2G42080, AT2G42150, AT2G42230, AT2G42240, AT2G42450, AT2G42550, AT2G42650, AT2G42670, AT2G42750, AT2G42770, AT2G42780, AT2G42920, AT2G43140, AT2G43235, AT2G43370, AT2G43460, AT2G43540, AT2G43550, AT2G43780,
AT2G44040, AT2G44060, AT2G44130, AT2G44255, AT2G44290, AT2G44304, AT2G44420, AT2G44500, AT2G44630, AT2G44640, AT2G44660, AT2G44730, AT2G44735, AT2G44770, AT2G44860, AT2G44870, AT2G45161, AT2G45315, AT2G45460, AT2G45520, AT2G45530, AT2G45590, AT2G45620, AT2G46190, AT2G46290,
AT2G46308, AT2G46490, AT2G46494, AT2G46900, AT2G46915, AT2G46930, AT2G47020, AT2G47250, AT2G47360, AT2G47370, AT2G47380, AT2G47390, AT2G47410, AT2G47530, AT2G47720, AT2G47830, AT2G47844, AT2G47850, AT2G47960, AT2G48000, AT2G48030, AT2G48075, AT2G48080, AT2G48090, AT2G48100,
AT2G48130, AT3G01060, AT3G01085, AT3G01210, AT3G01340, AT3G01360, AT3G01520, AT3G01620, AT3G01630, AT3G01705, AT3G01720, AT3G01820, AT3G01830, AT3G01850, AT3G01860, AT3G01920, AT3G01960, AT3G02080, AT3G02220, AT3G02420, AT3G02430, AT3G02645, AT3G02650, AT3G02700, AT3G02710,
AT3G02740, AT3G02760, AT3G02930, AT3G03000, AT3G03130, AT3G03150, AT3G03160, AT3G03180, AT3G03230, AT3G03270, AT3G03290, AT3G03370, AT3G03460, AT3G03610, AT3G03890, AT3G03920, AT3G04040, AT3G04160, AT3G04270, AT3G04350, AT3G04490, AT3G04500, AT3G04525, AT3G04600, AT3G04650,
AT3G04890, AT3G05250, AT3G05570, AT3G05620, AT3G05725, AT3G05937, AT3G06040, AT3G06142, AT3G06320, AT3G06390, AT3G06470, AT3G06520, AT3G06545, AT3G06570, AT3G06640, AT3G06890, AT3G06962, AT3G07250, AT3G07310, AT3G07340, AT3G07440, AT3G07460, AT3G07530, AT3G07620, AT3G07850,
AT3G07860, AT3G07910, AT3G08630, AT3G08640, AT3G08880, AT3G08910, AT3G08920, AT3G09060, AT3G09380, AT3G09410, AT3G09430, AT3G09480, AT3G09550, AT3G09570, AT3G09585, AT3G09595, AT3G09630, AT3G09670, AT3G09735, AT3G09980, AT3G10030, AT3G10060, AT3G10130, AT3G10526, AT3G10530,
AT3G10680, AT3G10986, AT3G11100, AT3G11160, AT3G11560, AT3G11591, AT3G11640, AT3G11760, AT3G11780, AT3G11800, AT3G11825, AT3G11830, AT3G11950, AT3G11960, AT3G12100, AT3G12130, AT3G12260, AT3G12290, AT3G12345, AT3G12470, AT3G12502, AT3G12830, AT3G12835, AT3G12870, AT3G12880,
AT3G13160, AT3G13175, AT3G13223, AT3G13224, AT3G13225, AT3G13280, AT3G13500, AT3G13580, AT3G13700, AT3G13740, AT3G13845, AT3G14060, AT3G14075, AT3G14120, AT3G14480, AT3G14740, AT3G14880, AT3G15010, AT3G15055, AT3G15110, AT3G15111, AT3G15180, AT3G15200, AT3G15250, AT3G15251,
AT3G15260, AT3G15440, AT3G15590, AT3G15780, AT3G15930, AT3G15940, AT3G16280, AT3G16300, AT3G16780, AT3G16990, AT3G17152, AT3G17350, AT3G17460, AT3G17720, AT3G17770, AT3G17780, AT3G18190, AT3G18230, AT3G18280, AT3G18310, AT3G18362, AT3G18410, AT3G18720, AT3G19360, AT3G19440,
AT3G19500, AT3G19508, AT3G19520, AT3G19630, AT3G19895, AT3G19990, AT3G20390, AT3G20650, AT3G20655, AT3G20820, AT3G21000, AT3G21140, AT3G21215, AT3G21290, AT3G21610, AT3G21660, AT3G21690, AT3G21755, AT3G21781, AT3G22070, AT3G22410, AT3G22421, AT3G22440, AT3G22560, AT3G22670,
AT3G22770, AT3G22980, AT3G23460, AT3G23600, AT3G23750, AT3G23940, AT3G24030, AT3G24040, AT3G24190, AT3G24480, AT3G24506, AT3G24508, AT3G24510, AT3G24542, AT3G24570, AT3G24580, AT3G24860, AT3G25060, AT3G25210, AT3G25580, AT3G25715, AT3G25716, AT3G25727, AT3G25855, AT3G26010,
AT3G26130, AT3G26147, AT3G26360, AT3G26480, AT3G26610, AT3G26630, AT3G26700, AT3G26720, AT3G26935, AT3G27120, AT3G27180, AT3G27330, AT3G27340, AT3G27416, AT3G27420, AT3G27610, AT3G27700, AT3G28200, AT3G28330, AT3G28950, AT3G29180, AT3G29300, AT3G29305, AT3G29310, AT3G29330,
AT3G29644, AT3G32180, AT3G32896, AT3G32905, AT3G32940, AT3G41761, AT3G41762, AT3G41768, AT3G41979, AT3G42160, AT3G42660, AT3G43432, AT3G43540, AT3G43583, AT3G43740, AT3G44006, AT3G44070, AT3G44190, AT3G44400, AT3G44704, AT3G44830, AT3G44950, AT3G45310, AT3G45443, AT3G45740,
AT3G45770, AT3G45880, AT3G46080, AT3G46430, AT3G46570, AT3G47020, AT3G47030, AT3G47830, AT3G47890, AT3G47940, AT3G48120, AT3G48237, AT3G48240, AT3G48425, AT3G48490, AT3G48600, AT3G48620, AT3G48760, AT3G48800, AT3G48810, AT3G49080, AT3G49100, AT3G49190, AT3G49200, AT3G49210,
AT3G49320, AT3G49330, AT3G49410, AT3G49490, AT3G49645, AT3G49820, AT3G50030, AT3G50140, AT3G50190, AT3G50250, AT3G50270, AT3G50430, AT3G50650, AT3G50651, AT3G50790, AT3G50845, AT3G50850, AT3G50860, AT3G50880, AT3G50895, AT3G51010, AT3G51110, AT3G51190, AT3G51560, AT3G51570,
AT3G51870, AT3G51980, AT3G51990, AT3G52040, AT3G52060, AT3G52070, AT3G52105, AT3G52130, AT3G52260, AT3G52470, AT3G52480, AT3G52520, AT3G52610, AT3G52670, AT3G52730, AT3G52765, AT3G52790, AT3G52860, AT3G52870, AT3G52960, AT3G53140, AT3G53400, AT3G53402, AT3G53580, AT3G53600,
AT3G53630, AT3G54100, AT3G54130, AT3G54190, AT3G54250, AT3G54360, AT3G54363, AT3G54366, AT3G54470, AT3G54510, AT3G54625, AT3G54630, AT3G55070, AT3G55580, AT3G55680, AT3G55690, AT3G55720, AT3G55780, AT3G56020, AT3G56120, AT3G56130, AT3G56200, AT3G56470, AT3G56540, AT3G56550,
AT3G56810, AT3G56830, AT3G56870, AT3G57010, AT3G57210, AT3G57220, AT3G57450, AT3G57460, AT3G57570, AT3G57700, AT3G58020, AT3G58110, AT3G58130, AT3G58140, AT3G58180, AT3G58440, AT3G58450, AT3G58470, AT3G58480, AT3G58600, AT3G58610, AT3G58660, AT3G58676, AT3G58760, AT3G58795,
AT3G58980, AT3G59052, AT3G59068, AT3G59300, AT3G59630, AT3G59640, AT3G59880, AT3G59980, AT3G60200, AT3G60260, AT3G60270, AT3G60380, AT3G60410, AT3G60480, AT3G60490, AT3G60750, AT3G60770, AT3G60780, AT3G60897, AT3G60960, AT3G60980, AT3G61010, AT3G61260, AT3G61420, AT3G61540,
AT3G61560, AT3G61680, AT3G61690, AT3G61715, AT3G61790, AT3G61800, AT3G61810, AT3G61825, AT3G61930, AT3G62000, AT3G62200, AT3G62528, AT3G62530, AT3G62620, AT3G62710, AT3G62810, AT3G62870, AT3G63020, AT3G63400, AT3G63480, AT4G00305, AT4G00342, AT4G00893, AT4G00895, AT4G00905,
AT4G01040, AT4G01150, AT4G01310, AT4G01328, AT4G01400, AT4G01410, AT4G01593, AT4G01810, AT4G01860, AT4G01865, AT4G01870, AT4G01990, AT4G01995, AT4G02040, AT4G02160, AT4G02360, AT4G02370, AT4G02465, AT4G02655, AT4G02725, AT4G02760, AT4G02820, AT4G02940, AT4G03100, AT4G03150,
AT4G03460, AT4G03610, AT4G03630, AT4G03830, AT4G03950, AT4G04925, AT4G05070, AT4G05090, AT4G05370, AT4G06599, AT4G07950, AT4G08310, AT4G08460, AT4G08540, AT4G08580, AT4G08691, AT4G08867, AT4G09520, AT4G09587, AT4G09649, AT4G09731, AT4G09810, AT4G09840, AT4G09850, AT4G10320

Family: AP2EREBP
Product: Integrase-type DNA-binding superfamily protein
GEO sample: GSM1925019
